Heterotrimeric g-protein gamma subunits (G-SUB-G)
Drosophila melanogaster, FlyBase gene groups

Identifier: FBgg0000465
Parent terms: subgroup of Heterotrimeric g-protein subunits (G-SUB)

Members (3):
- CG43324 (uncharacterized protein)
- Ggamma1 (G protein gamma subunit 1)
- Ggamma30A (G protein gamma subunit 30A)
